Organism: Rattus norvegicus
Source: miEAA, miRWalk GO mature

microRNAs (3):
rno-miR-214-3p, rno-miR-92b-3p, rno-miR-25-3p

microRNA set: GO0043406 positive regulation of map kinase activity
